Phoca vitulina richardii: curated Gene Ontology annotations
Source: UniProt-GOA
Evidence codes: ISS sequence or structural similarity

positive regulation of T-helper 1 cell cytokine production (biological process, GO:2000556)
- IL1B (Interleukin-1 beta): involved in, ISS

positive regulation of type II interferon production (biological process, GO:0032729)
- IL1B: involved in, ISS

vascular endothelial growth factor production (biological process, GO:0010573)
- IL1B: involved in, ISS

integrin binding (molecular function, GO:0005178)
- IL1B: enables, ISS

extracellular region (cellular component, GO:0005576)
- IL1B: located in, ISS

lysosome (cellular component, GO:0005764)
- IL1B: located in, ISS
